Organism: Homo sapiens
Source: miEAA, miRWalk Diseases mature

microRNAs (2):
- hsa-miR-24-3p
- hsa-miR-29b-3p

microRNA set: Glaucoma
